GO term: plasma membrane
Species: Pseudomonas aeruginosa PAO1
Database: Gene Ontology annotations
Description: The membrane surrounding a cell that separates the cell from its external environment. It consists of a phospholipid bilayer and associated proteins.
Identifier: GO:0005886
Synonyms: cell membrane; cellular membrane; cytoplasmic membrane; plasmalemma
Parent terms: is a membrane; part of cell periphery
Child terms with annotated genes: external side of plasma membrane (8); cytoplasmic side of plasma membrane (6); extrinsic component of plasma membrane (3); plasma membrane protein complex (135)
Aspect: cellular component
Evidence codes: EXP inferred from experiment; IBA biological aspect of ancestor; IDA direct assay; IEA electronic annotation; ISS sequence or structural similarity; NAS non-traceable author statement

Genes annotated directly (34):
- arcD (arginine/ornithine antiporter): is active in, IBA | located in, EXP PMID:1311296; EXP PMID:8449902; IEA
- cmaX (transporter): located in, EXP PMID:34175341; IEA
- dgkA (diacylglycerol kinase): is active in, IBA | located in, IEA; ISS
- ftsI (penicillin-binding protein 3): is active in, IBA | located in, EXP PMID:20580675; IEA
- lspA (lipoprotein signal peptidase): is active in, IBA | located in, EXP PMID:26912896; EXP PMID:30272004; IEA; ISS PMID:17098907
- mexB (multidrug resistance protein MexB): is active in, IDA PMID:10187844; IBA | located in, IEA
- mucR (signaling protein): located in, EXP PMID:19088322; IEA
- mvfR (transcriptional regulator MvfR): located in, EXP PMID:11724939; IEA
- PA0327 (hypothetical protein): located in, NAS PMID:26755627; NAS PMID:33674436; IEA
- PA0938 (hypothetical protein): is active in, IBA | located in, IDA PMID:12534470; IDA PMID:23955007; IEA
- PA1361 (multidrug resistance protein PmpM): located in, IDA PMID:14679249; IEA
- PA2873 (protein-glutamine gamma-glutamyltransferase): located in, IDA PMID:23209712; IEA
- PA2973 (peptidase): located in, ISS PMID:18476724
- PA5134 (carboxyl-terminal protease): located in, IDA PMID:21204920
- PA5294 (multidrug efflux protein NorA): located in, IEA; ISS PMID:14679249
- pbpC (penicillin-binding protein 3A): is active in, IBA | located in, EXP PMID:9045804; IEA
- pilA (type 4 fimbrial protein PilA): located in, EXP PMID:27162347; IEA
- pilD (type 4 prepilin peptidase PilD): is active in, IBA | located in, EXP PMID:8331069; IDA PMID:9466269; IEA
- pilN (type 4 fimbrial biogenesis protein PilN): located in, EXP PMID:19857645; IEA
- pilO (type 4 fimbrial biogenesis protein PilO): located in, EXP PMID:19857645; IEA
- pilP (type 4 fimbrial biogenesis protein PilP): located in, EXP PMID:19857645; IEA
- pilS (two-component sensor PilS): located in, EXP PMID:27162347; EXP PMID:8550520; IEA
- pvdA (L-ornithine N5-oxygenase): located in, EXP PMID:18757814; IEA
- tssM1: located in, EXP PMID:23744604; IEA
- waaL (O-antigen ligase WaaL): is active in, IBA | located in, IDA PMID:17697256; EXP PMID:20824106; EXP PMID:30047569; IEA
- wzx (O-antigen translocase): is active in, IBA | located in, IDA PMID:24023388; IEA
- wzy (B-band O-antigen polymerase): located in, EXP PMID:20824106; IDA PMID:21498511; EXP PMID:24309320; IEA
- xcpR (type II secretion system protein E): is active in, IBA | located in, EXP PMID:9882649; IEA
- xcpT (type II secretion system protein G): located in, EXP PMID:17172336; EXP PMID:8331069; IEA
- xcpU (type II secretion system protein H): located in, EXP PMID:8331069; IEA
- xcpV (type II secretion system protein I): located in, EXP PMID:8331069; IEA
- xcpW (type II secretion system protein J): located in, EXP PMID:8331069; IEA
- xcpY (type II secretion system protein L): located in, EXP PMID:8763961; IEA
- xcpZ (type II secretion system protein M): located in, EXP PMID:8763961; IEA

Genes annotated directly: located in, IEA (325):
aer algI algJ alkB1 alkB2 ampG aprE atpA atpC atpD atpE atpF atpG atpH atpI braG ccmA ccmE ccmG ccoN1 ccoN2 ccoP1 ccoP2 cioB cls
cmpX cobD coIII corA coxA coxB cttP cyoA cysA cysQ dacC dipZ dsbB1 dsbB2 era fdnH fimT fimU fimV fliF fliG fliJ fliM fliN fliO
fliQ ftsA ftsK ftsX glpM hasE hcnA hcnB hcnC hitB kdpF lepA lipH lptA mgtE mifS modC morA motA motB motC motD mrcB msbA mucA
murG napC narG narH norB norC nqrC nqrF nuoA2 nuoB nuoH nuoI nuoJ nuoK nuoL nuoM nuoN oprJ PA0011 PA0072 PA0107 PA0110 PA0113 PA0137 PA0138
PA0146 PA0241 PA0278 PA0285 PA0319 PA0338 PA0340 PA0392 PA0521 PA0522 PA0539 PA0567 PA0575 PA0606 PA0655 PA0661 PA0677 PA0678 PA0679 PA0680 PA0681 PA0682 PA0683 PA0789 PA0790
PA0847 PA0860 PA0920 PA1054 PA1055 PA1056 PA1057 PA1058 PA1113 PA1115 PA1131 PA1181 PA1251 PA1282 PA1336 PA1435 PA1442 PA1478 PA1549 PA1600 PA1608 PA1646 PA1689 PA1692 PA1792
PA1824 PA1856 PA1873 PA1876 PA1883 PA1916 PA1924 PA1977 PA2017 PA2039 PA2055 PA2072 PA2135 PA2148 PA2154 PA2155 PA2170 PA2266 PA2339 PA2435 PA2437 PA2478 PA2528 PA2558 PA2561
PA2573 PA2627 PA2652 PA2653 PA2654 PA2675 PA2678 PA2752 PA2771 PA2782 PA2788 PA2847 PA2857 PA2867 PA2920 PA2963 PA2986 PA2988 PA2993 PA3079 PA3157 PA3188 PA3189 PA3222 PA3228
PA3236 PA3242 PA3267 PA3314 PA3315 PA3316 PA3362 PA3432 PA3442 PA3447 PA3457 PA3490 PA3491 PA3623 PA3634 PA3649 PA3690 PA3718 PA3739 PA3766 PA3775 PA3801 PA3826 PA3827 PA3828
PA3838 PA3890 PA3920 PA3926 PA3937 PA4000 PA4014 PA4023 PA4065 PA4112 PA4133 PA4143 PA4218 PA4219 PA4220 PA4233 PA4289 PA4290 PA4313 PA4334 PA4394 PA4431 PA4467 PA4476 PA4505
PA4520 PA4532 PA4633 PA4635 PA4706 PA4804 PA4822 PA4833 PA4834 PA4835 PA4844 PA4915 PA4924 PA4925 PA4929 PA4961 PA5021 PA5024 PA5030 PA5072 PA5094 PA5095 PA5097 PA5121 PA5165
PA5219 PA5233 PA5237 PA5251 PA5257 PA5362 PA5377 PA5424 PA5466 PA5473 PA5482 PA5544 parC pctA pctB pctC pgpA phnC2 phnE pilE pilJ plsB pntAB ponA ppiD
psd pslK pstA pstC pvdE pyrD rne tadB tadC tadD tatA tatB tatC tonB tonB2 tonB3 toxR tpbB ubiB wspA wzm xcpP xcpX xphA znuC

Genes annotated directly: is active in, IBA | located in, IEA (428):
sdhC PA2870 lldD cobS PA0581 PA2203 PA4594 PA0325 PA3761 PA0313 PA1625 PA4859 PA2933 PA0204 PA1037 PA3401 PA5383 PA4507 PA3522 tolQ PA2524 narX PA4691 cysT PA0290
PA5159 PA2060 PA3523 PA2936 PA2987 PA5503 PA3234 mreD PA1060 glpT PA4113 PA2409 PA4383 kup PA4517 hasD PA3468 fliR PA2286 PA2295 arr nasA PA2929 PA1212 PA5504
cyoE2 PA0013 PA4735 PA0450 ftsW PA2527 gltS PA0875 codB mexC PA1209 ubiA flhB gltP PA1339 PA4365 PA3573 wzz PA1541 PA0605 PA0846 mraY PA3303 pstB braZ
PA4194 kdpC secG PA1519 secA ftsY chpE amtB PA4029 PA3311 PA1972 pscT PA3400 nuoD nosR PA4193 PA4843 PA0188 PA1158 PA3837 PA0951 PA4455 PA4757 nqrB PA1341
cioA PA3265 uraA pfeS PA5022 PA4819 PA3512 czcA opdE PA3660 PA4343 PA4689 pcaK PA0452 ftsL bfmS PA3822 braF PA4459 PA2351 PA4355 betT1 PA4606 PA1611 mtr
PA3891 PA2864 wspR exbB2 PA4886 pscR pgsA PA5484 znuB flhF potB ccmF arnE PA0206 PA5291 PA4332 exbD PA1832 PA3403 PA3443 flhA PA4136 PA1993 PA2676 PA0703
atpB PA3343 PA0687 PA5160 aotP PA4574 PA1438 PA0485 ftsH PA1340 PA0918 PA3494 PA2068 pcaT aotM fepD pvdT PA3211 cycH PA2701 PA1323 PA2340 PA4857 PA3473 PA3336
PA3177 pilC PA2914 PA0119 PA3253 PA0185 PA3595 PA2283 PA4593 kefB PA4912 htpX PA4038 PA1439 PA0166 PA3933 alg8 PA1408 PA3781 citA waaA PA2202 spuG kdpB mexA
PA3305 PA4818 PA3631 PA0378 sdhA PA1540 PA0352 PA4192 PA5517 rocS1 PA0885 PA3310 nhaP ccmB PA2322 PA1682 PA1007 nqrD PA3780 cyoC PA1851 PA3825 PA4860 cysW PA0205
braE PA5486 PA4223 PA4719 arnF gacS PA4504 potA2 PA1620 pntB PA4461 ambA mexD PA2938 PA0220 fliP PA4582 PA2350 lldP PA5155 ftsQ PA2042 PA0454 pcrD PA5430
PA3275 PA2018 PA1232 mdoH PA2314 PA3191 PA4990 PA5230 secY PA3963 PA4506 PA3044 PA1819 PA4375 PA2751 PA2858 nhaB PA1882 PA5370 fdnI arnC mexI fruA spuH PA3137
PA1485 secE PA5249 PA4441 PA3893 aotQ PA2983 arnT PA2604 PA1270 PA5075 xcpS PA1313 PA1497 narK2 copS braD lepB PA2019 PA4011 PA4503 exbB1 PA2307 cyoD tolR
PA2059 rbsA PA2982 PA2526 PA3936 aroP1 PA1808 arsB PA3888 PA4222 secD PA1958 PA3201 PA1507 dctA narI exbD2 PA4707 PA3489 ccmC aroP2 PA4562 PA0324 PA5152 PA1107
PA3493 secF PA3465 amgS sdhD PA3492 pscU PA4104 potC PA0458 PA2984 PA2061 trkA PA2252 PA1735 PA0246 PA2092 PA3040 PA0861 PA4883 PA2533 PA2916 lgt PA1194 PA2045
PA3749 mexF PA2200 PA3748 cyoB PA3641 fepG PA3605 fepC PA3252 parS braB atuH PA1360 PA2431 mscL PA1108 PA2754 PA5216 aprD pbpA PA0809 PA0786 putP PA3281
wbpL ftsE PA1257 PA5205 phoR zipA mgtA PA5154 PA0169 PA4911 PA1807 hisM PA2811 PA5244 PA3671 trkH aqpZ PA1331 PA4292 PA3709 PA5568 PA3773 PA5341 PA5548 PA4072
PA2327 rodA kdpA PA5530 PA2710 bacA PA4622 PA1256 lnt mexE PA5074 PA3575 PA1236 PA3448 PA2542 hisQ PA2910 PA3665 PA1258 PA4358 rbsC aruS PA1809 PA0886 nqrE
modB PA0422 PA4287

Genes annotated directly: is active in, IBA (164):
aer2 alg44 algZ azu bifA cbrA ccmH creD dadA dnaA ercS ercS' fimX gabP glcF gpuP kdpD lldA lpxK minE mreB mreC mucC narK1 ndvB
PA0029 PA0073 PA0103 PA0136 PA0158 PA0273 PA0322 PA0326 PA0379 PA0397 PA0443 PA0476 PA0563 PA0600 PA0603 PA0659 PA0686 PA0751 PA0757 PA0924 PA0930 PA1036 PA1051 PA1170 PA1190
PA1286 PA1297 PA1303 PA1412 PA1418 PA1419 PA1429 PA1433 PA1436 PA1491 PA1626 PA1647 PA1651 PA1857 PA2002 PA2004 PA2006 PA2026 PA2041 PA2073 PA2079 PA2091 PA2114 PA2133 PA2214
PA2262 PA2298 PA2349 PA2472 PA2480 PA2500 PA2536 PA2539 PA2549 PA2567 PA2583 PA2589 PA2651 PA2656 PA2677 PA2712 PA2777 PA2807 PA2812 PA2835 PA3109 PA3206 PA3235 PA3254 PA3258
PA3271 PA3320 PA3355 PA3462 PA3467 PA3538 PA3597 PA3676 PA3729 PA3747 PA3804 PA3839 PA3983 PA3985 PA4036 PA4064 PA4126 PA4380 PA4387 PA4454 PA4521 PA4815 PA4820 PA4821 PA4861
PA4879 PA4887 PA4900 PA4903 PA4910 PA4962 PA5084 PA5099 PA5146 PA5207 PA5210 PA5211 PA5231 PA5232 PA5248 PA5250 PA5282 PA5295 PA5311 PA5409 PA5442 PA5468 PA5469 PA5478 PA5510
PA5514 PA5518 phoQ pilB pmrB pntAA pslE pslJ retS rocR roxS soxA spuF tadA

Genes annotated directly: located in, ISS; IEA (7):
- pcs (phosphatidylcholine synthase)
- PA3474 (hypothetical protein)
- tolA (translocation protein TolA)
- ppx (exopolyphosphatase)
- waaC (heptosyltransferase I)
- PA5307 (hypothetical protein)
- nosY (membrane protein NosY)

Genes annotated directly: is active in, IBA | located in, ISS; IEA (6):
- cdsA (phosphatidate cytidylyltransferase)
- glpF (glycerol uptake facilitator protein)
- hisP (histidine ABC transporter ATP-binding protein HisP)
- PA5168 (dicarboxylate transporter)
- PA5169 (C4-dicarboxylate transporter)
- PA5487 (hypothetical protein)

Further genes annotated to more specific terms (31):
fleN, hflC, lpxB, minD, PA0030, PA1496, PA1810, PA1811, PA2058, PA2341, PA2408, PA2438, PA3187, PA3313, PA3383, PA3889, PA3938, PA4045, PA4496, PA4497, PA4500, PA4502, PA5096, PA5103, PA5317,
PA5376, PA5378, PA5388, putA, tadZ, wzt
